Compound: compound 19a [PMID: 30503936]
Species: Homo sapiens
Database: Probes & Drugs

Targets (8):
- KIT (KIT proto-oncogene, receptor tyrosine kinase): inhibitor; biochemical pActivity 7.19
- SRC (SRC proto-oncogene, non-receptor tyrosine kinase): inhibitor; biochemical pActivity 6.62
- MET (MET proto-oncogene, receptor tyrosine kinase): inhibitor; biochemical pActivity 7.82
- IGF1R (insulin like growth factor 1 receptor): inhibitor; biochemical pActivity 5.68
- EGFR (epidermal growth factor receptor): inhibitor; biochemical pActivity 6.28
- KDR (kinase insert domain receptor): inhibitor; biochemical pActivity 6.07
- MST1R (macrophage stimulating 1 receptor): inhibitor; biochemical pActivity 8.54
- AXL (AXL receptor tyrosine kinase): inhibitor; biochemical pActivity 7.28
